# serine-tRNA ligase activity

Organism: Sus scrofa
Source: Gene Ontology annotations
Aspect: molecular function
Evidence codes: IBA biological aspect of ancestor; IEA electronic annotation

Catalysis of the reaction: ATP + L-serine + tRNA(Ser) = AMP + diphosphate + L-seryl-tRNA(Ser). Also catalyzes the formation of L-seryl-tRNA(Sec) from tRNA(Sec), the special tRNA for selenocysteine.

Genes annotated directly (2):
- SARS1 (seryl-tRNA synthetase 1): enables, IEA; IBA
- SARS2 (seryl-tRNA synthetase 2, mitochondrial): enables, IEA; IBA

Identifier: GO:0004828
Synonyms: seryl-tRNA synthetase activity
Parent terms: is a aminoacyl-tRNA ligase activity
